MP_ABNORMAL_FIRST_PHARYNGEAL_ARCH_MORPHOLOGY
Mus musculus, MSigDB 2026.2.Mm, Mammalian Phenotype Ontology

any structural anomaly of the first arch which contributes to development of mastication muscles, maxilla, mandible, incus, malleus, Meckel's cartilage, trigeminal nerve, and maxillary artery

Exact source: MP:0006337

Members (48):
Ednra, Pcsk6, Pibf1, Itgb1, Pgap1, Stk11, Ranbp1, Hand2, Twsg1, Zeb2, Gata3, Mthfd1l, Edn1, Nrp1, Hhex, Gng5, Dlx5, Rasa1, Mapk7, Efnb2, Nubp2, Otx2, Med12, Gli3, Smo,
Dkk1, Ttn, Aph1a, Pdpk1, Ccm2, Pax9, Disp1, Akap13, Ncstn, Aldh1a2, Dlx6, Kcnh2, Kat7, Tcof1, Fgf16, Adam10, Foxo1, Satb2, Slc8a1, Mycn, Rere, Fbxl19, Folr1
